Gene list: Aniridia
Species: Homo sapiens
Database: Enrichr library DisGeNET
Set type: genes associated with a disease
Resource: https://www.disgenet.org

Genes (22):
AZGP1, BCR, CAT, DEL11P13, ELP4, FAM111A, FOXC1, FOXE3, HRAS, ITPR1, LGR4, NRAS, OTX2, PAX3, PAX6, PHF21A, PITX2, PORCN, RASSF7, TRIM44, VEGFA, WT1
